Organism: Homo sapiens
Source: Human Protein Atlas (part 1 of 4)

Genes (3166):
- AACS: (validated, p 7.57e-5)
- AAMP: (validated, p 4.27e-7)
- AAR2: (potential, p 1.15e-5)
- AARS2: (potential, p 3.77e-4)
- AASDHPPT: (potential, p 3.77e-4)
- AATF: (validated, p 7.85e-4)
- ABCC10: (potential, p 3.87e-4)
- ABCC3: (potential, p 2.43e-4)
- ABCC5: (potential, p 1.11e-6)
- ABCE1: (potential, p 5.27e-4)
- ABCF2: (potential, p 1.81e-9)
- ABHD12 (abhydrolase domain containing 12, lysophospholipase): (validated, p 2.40e-4)
- ABHD3: (potential, p 6.32e-4)
- ABI1: (potential, p 6.36e-4)
- ABI2: (potential, p 2.89e-4)
- ABITRAM: (potential, p 2.46e-4)
- ABRAXAS1: (potential, p 4.43e-5)
- ACACA: (potential, p 9.72e-7)
- ACAP3: (potential, p 9.83e-4)
- ACD: (potential, p 2.12e-5)
- ACER3: (potential, p 8.30e-4)
- ACIN1: (potential, p 3.52e-6)
- ACOT7: (validated, p 8.35e-5)
- ACOT8: (validated, p 4.45e-5)
- ACOT9: (potential, p 4.02e-4)
- ACP1 (acid phosphatase 1): (validated, p 2.08e-6)
- ACP2 (acid phosphatase 2, lysosomal): (potential, p 9.12e-4)
- ACSL3: (validated, p 4.09e-5)
- ACTB: (potential, p 3.61e-4)
- ACTG1: (validated, p 4.04e-4)
- ACTL6A: (validated, p 1.12e-4)
- ACTL8 (actin like 8): (potential, p 1.27e-4)
- ACTR1A: (potential, p 5.74e-4)
- ACTR3B: (potential, p 5.20e-4)
- ACTR5: (potential, p 1.26e-6)
- ACTR6: (potential, p 4.51e-10)
- ACTR8: (potential, p 1.59e-7)
- ACYP1: (potential, p 1.32e-7)
- ADA: (potential, p 1.35e-6)
- ADAM15 (ADAM metallopeptidase domain 15): (potential, p 3.10e-4)
- ADAM17: (potential, p 6.27e-4)
- ADAM9 (ADAM metallopeptidase domain 9): (potential, p 8.27e-4)
- ADAP2: (potential, p 7.74e-4)
- ADAT3: (potential, p 1.43e-5)
- ADCK1: (potential, p 8.92e-6)
- ADGRD1: (potential, p 6.49e-5)
- ADGRE5: (potential, p 3.63e-5)
- ADGRG2: (potential, p 9.30e-4)
- ADGRG3: (potential, p 2.27e-4)
- ADGRL2: (potential, p 4.17e-5)
- ADISSP: (validated, p 2.03e-6)
- ADM: (potential, p 2.32e-4)
- ADNP: (potential, p 6.69e-5)
- ADO: (potential, p 6.82e-4)
- ADPRHL1: (potential, p 1.19e-5)
- ADPRS: (potential, p 9.01e-9)
- ADRM1: (potential, p 3.25e-5)
- ADSL: (validated, p 9.44e-7)
- AFF3: (potential, p 6.08e-4)
- AFG2B: (validated, p 2.44e-4)
- AGA: (potential, p 1.91e-5)
- AGAP1: (potential, p 8.62e-4)
- AGAP3: (potential, p 3.02e-4)
- AGAP4: (potential, p 3.38e-4)
- AGBL5: (validated, p 1.13e-5)
- AGFG1: (potential, p 1.41e-8)
- AGO1: (potential, p 8.96e-6)
- AGO2: (potential, p 9.94e-4)
- AGPAT1: (potential, p 5.64e-4)
- AGPAT5 (1-acylglycerol-3-phosphate O-acyltransferase 5): (potential, p 2.05e-4)
- AGR2: (potential, p 3.91e-5)
- AGRN: (potential, p 5.39e-4)
- AGTRAP: (potential, p 3.18e-6)
- AHSA1: (validated, p 5.94e-6)
- AIFM2: (potential, p 9.87e-4)
- AIRIM: (validated, p 1.71e-4)
- AJUBA: (potential, p 3.27e-4)
- AK2: (potential, p 2.45e-6)
- AK4 (adenylate kinase 4): (potential, p 1.19e-4)
- AK9: (potential, p 9.62e-5)
- AKAP10: (potential, p 7.74e-4)
- AKAP8L: (potential, p 1.77e-8)
- AKIP1: (potential, p 2.09e-10)
- AKIRIN1: (potential, p 1.12e-7)
- AKR1B15: (potential, p 3.14e-4)
- AKR1C1: (validated, p 1.48e-4)
- AKR1C3: (validated, p 5.07e-6)
- AKT1: (potential, p 7.84e-5)
- AKT1S1: (potential, p 5.56e-5)
- ALCAM: (potential, p 9.77e-4)
- ALDH18A1 (aldehyde dehydrogenase 18 family member A1): (potential, p 4.91e-4)
- ALDOA: (validated, p 4.48e-6)
- ALG10: (potential, p 6.05e-4)
- ALG3: (validated, p 1.50e-6)
- ALKBH1: (potential, p 1.33e-5)
- ALMS1: (potential, p 9.26e-6)
- ALOX5: (potential, p 1.86e-4)
- ALYREF: (potential, p 1.39e-4)
- AMBRA1: (potential, p 8.58e-5)
- AMD1: (validated, p 7.98e-7)
- AMIGO1: (potential, p 2.83e-5)
- AMIGO3: (potential, p 8.14e-4)
- AMMECR1: (potential, p 5.01e-4)
- AMZ2: (potential, p 3.98e-5)
- ANAPC1: (potential, p 4.09e-4)
- ANAPC10: (potential, p 1.23e-4)
- ANAPC13: (validated, p 1.23e-6)
- ANAPC15: (potential, p 5.58e-5)
- ANAPC4: (potential, p 8.15e-5)
- ANAPC7: (potential, p 1.30e-7)
- ANGPT2: (validated, p 7.06e-5)
- ANKHD1-EIF4EBP3: (potential, p 5.79e-5)
- ANKIB1: (potential, p 1.23e-4)
- ANKLE2: (potential, p 5.27e-5)
- ANKRD10: (potential, p 3.26e-4)
- ANKRD11: (potential, p 3.66e-6)
- ANKRD13D: (potential, p 5.99e-4)
- ANKRD26: (potential, p 2.59e-6)
- ANKRD27: (validated, p 2.74e-5)
- ANKRD49: (potential, p 4.39e-4)
- ANKRD52: (potential, p 1.65e-4)
- ANKS3: (potential, p 4.45e-5)
- ANKZF1 (ankyrin repeat and zinc finger peptidyl tRNA hydrolase 1): (potential, p 1.39e-4)
- ANLN: (validated, p 6.50e-6)
- ANO10: (potential, p 1.88e-5)
- ANP32B: (validated, p 7.14e-8)
- ANP32E: (potential, p 5.01e-5)
- ANXA2: (validated, p 7.78e-4)
- ANXA5: (potential, p 1.30e-5)
- AP1B1: (potential, p 7.57e-5)
- AP1M2: (validated, p 4.41e-4)
- AP1S1: (potential, p 2.69e-4)
- AP1S2: (potential, p 1.93e-4)
- AP1S3: (potential, p 1.81e-4)
- AP2B1: (potential, p 4.43e-4)
- AP2M1 (adaptor related protein complex 2 subunit mu 1): (validated, p 2.84e-5)
- AP2S1: (validated, p 2.53e-4)
- AP3B1: (potential, p 2.79e-7)
- AP3D1: (potential, p 5.45e-4)
- AP3S1: (potential, p 3.74e-5)
- AP4B1: (potential, p 1.14e-7)
- AP4M1: (potential, p 2.65e-4)
- AP5Z1: (potential, p 2.32e-4)
- APEX1: (validated, p 1.41e-5)
- APEX2: (potential, p 5.05e-7)
- APH1A: (potential, p 9.35e-4)
- APLP1: (potential, p 6.94e-4)
- APLP2: (potential, p 3.66e-4)
- APPBP2: (potential, p 3.92e-4)
- APRT: (validated, p 6.93e-4)
- ARAP1: (potential, p 6.69e-4)
- ARCN1: (potential, p 5.79e-6)
- ARF4: (validated, p 3.71e-6)
- ARFGAP1 (ARF GTPase activating protein 1): (potential, p 2.38e-6)
- ARFIP2: (potential, p 1.53e-4)
- ARFRP1: (potential, p 7.31e-5)
- ARGLU1: (potential, p 2.98e-4)
- ARHGAP1: (potential, p 1.87e-4)
- ARHGAP17 (Rho GTPase activating protein 17): (potential, p 6.83e-6)
- ARHGAP18: (potential, p 7.49e-4)
- ARHGAP39: (potential, p 3.55e-8)
- ARHGAP4: (potential, p 4.35e-4)
- ARHGDIA: (potential, p 4.87e-4)
- ARHGEF16: (potential, p 5.29e-4)
- ARHGEF2: (potential, p 1.33e-4)
- ARHGEF35: (potential, p 2.19e-4)
- ARHGEF39: (potential, p 5.17e-5)
- ARID1A: (potential, p 2.65e-4)
- ARID1B: (potential, p 2.90e-4)
- ARIH2: (potential, p 1.08e-4)
- ARK2N: (potential, p 9.48e-4)
- ARL1: (validated, p 3.86e-4)
- ARL2: (potential, p 8.61e-4)
- ARL5B: (potential, p 1.52e-4)
- ARL8A: (potential, p 8.49e-4)
- ARL8B: (validated, p 9.53e-7)
- ARMC10: (potential, p 4.21e-5)
- ARMC2: (potential, p 9.10e-6)
- ARMC7: (potential, p 5.40e-6)
- ARMCX1: (potential, p 2.89e-4)
- ARPC2: (potential, p 1.42e-5)
- ARPC3: (validated, p 4.57e-4)
- ARPC4: (validated, p 7.16e-6)
- ARRB2: (potential, p 1.10e-4)
- ARSK: (potential, p 3.62e-4)
- ASAP1: (potential, p 2.41e-6)
- ASB1: (validated, p 1.64e-6)
- ASB6: (potential, p 3.96e-5)
- ASF1A: (potential, p 8.64e-8)
- ASF1B: (validated, p 3.84e-4)
- ASNS: (potential, p 8.91e-6)
- ASNSD1: (validated, p 1.37e-4)
- ASRGL1: (potential, p 4.14e-4)
- ASTE1: (potential, p 7.50e-5)
- ATAD3A (ATPase family AAA domain containing 3A): (validated, p 5.58e-4)
- ATAD3B: (potential, p 6.54e-5)
- ATF1 (activating transcription factor 1): (potential, p 1.84e-4)
- ATF2: (potential, p 1.37e-5)
- ATF4: (potential, p 1.83e-4)
- ATG101: (potential, p 1.78e-7)
- ATG12: (potential, p 1.56e-5)
- ATG13: (potential, p 4.59e-6)
- ATG14: (potential, p 9.74e-4)
- ATG16L1: (potential, p 3.91e-4)
- ATG3: (potential, p 3.90e-8)
- ATG4B: (potential, p 1.69e-6)
- ATG7: (potential, p 1.53e-5)
- ATG9A: (potential, p 9.22e-4)
- ATIC: (validated, p 1.07e-8)
- ATN1: (potential, p 7.75e-4)
- ATP13A2: (potential, p 9.14e-5)
- ATP1A1: (potential, p 2.62e-4)
- ATP1B3: (validated, p 6.92e-6)
- ATP2C1: (potential, p 6.97e-4)
- ATP5MC2: (potential, p 3.95e-4)
- ATP5MG: (potential, p 4.83e-5)
- ATP5PD: (potential, p 2.95e-4)
- ATP6AP2: (potential, p 3.59e-4)
- ATP6V0A2: (potential, p 2.75e-5)
- ATP6V0B: (validated, p 5.79e-5)
- ATP6V0D1: (potential, p 5.63e-5)
- ATP6V0E1: (potential, p 2.68e-5)
- ATP6V1B2: (potential, p 5.23e-4)
- ATP6V1C1: (potential, p 1.07e-4)
- ATP6V1E1: (potential, p 4.86e-6)
- ATP6V1F (ATPase H+ transporting V1 subunit F): (validated, p 7.52e-5)
- ATP6V1H: (potential, p 2.08e-4)
- ATXN10: (potential, p 4.99e-4)
- ATXN2 (ataxin 2): (potential, p 7.30e-7)
- ATXN2L: (potential, p 1.12e-4)
- ATXN7L3: (potential, p 7.48e-5)
- AUP1: (validated, p 1.91e-4)
- AURKA: (validated, p 4.15e-5)
- AURKB: (validated, p 3.33e-5)
- AXIN1: (validated, p 1.43e-6)
- AZI2: (potential, p 4.81e-6)
- B3GALNT1: (potential, p 9.24e-5)
- B3GALT6: (validated, p 4.55e-4)
- B3GAT3: (potential, p 3.34e-7)
- B4GALNT1: (potential, p 3.54e-4)
- B4GALT2: (validated, p 8.42e-9)
- B4GALT3: (potential, p 7.97e-5)
- B4GALT4: (potential, p 6.81e-5)
- B4GALT5: (potential, p 1.25e-5)
- B4GALT7: (potential, p 2.89e-5)
- BABAM2: (potential, p 1.80e-4)
- BAD (BCL2 associated agonist of cell death): (potential, p 2.68e-4)
- BAG2: (validated, p 3.75e-7)
- BAG3: (potential, p 2.21e-4)
- BAG5: (potential, p 8.55e-4)
- BAK1: (validated, p 7.83e-5)
- BAMBI: (potential, p 1.01e-5)
- BANP: (validated, p 9.42e-4)
- BAX: (potential, p 6.91e-5)
- BAZ1A: (potential, p 9.10e-5)
- BBLN: (potential, p 3.44e-5)
- BCAR1: (potential, p 1.04e-4)
- BCAR3: (potential, p 2.96e-4)
- BCAS2: (potential, p 3.55e-6)
- BCAT1: (potential, p 1.55e-5)
- BCCIP: (potential, p 4.24e-5)
- BCL10: (potential, p 3.38e-5)
- BCL2L12: (potential, p 2.65e-5)
- BCL2L2 (BCL2 like 2): (potential, p 2.42e-4)
- BCOR: (potential, p 2.95e-5)
- BET1L: (potential, p 1.35e-4)
- BICD1: (potential, p 5.57e-5)
- BIRC5: (validated, p 8.71e-6)
- BLMH (bleomycin hydrolase): (validated, p 7.17e-4)
- BLOC1S4: (potential, p 1.70e-7)
- BLOC1S6: (potential, p 9.45e-4)
- BLTP2: (potential, p 1.65e-4)
- BMI1: (potential, p 2.04e-4)
- BMS1: (potential, p 1.32e-6)
- BNIP3L: (potential, p 6.57e-4)
- BOD1: (validated, p 1.08e-5)
- BOLA1: (potential, p 6.09e-4)
- BOLA3: (validated, p 3.56e-4)
- BOP1 (BOP1 ribosomal biogenesis factor): (validated, p 2.97e-5)
- BORA: (potential, p 2.56e-4)
- BRAP: (potential, p 2.10e-7)
- BRAT1: (potential, p 1.16e-4)
- BRCA1: (validated, p 7.06e-4)
- BRD7: (potential, p 7.78e-4)
- BRD8: (potential, p 6.48e-6)
- BRD9: (potential, p 3.59e-7)
- BRF1: (potential, p 4.55e-5)
- BRI3BP: (validated, p 1.17e-4)
- BRIX1: (validated, p 4.30e-9)
- BRK1: (validated, p 6.94e-7)
- BRMS1: (potential, p 2.73e-4)
- BRMS1L: (potential, p 1.22e-4)
- BRPF1: (potential, p 3.89e-5)
- BRSK1: (potential, p 1.57e-6)
- BSG: (validated, p 2.30e-6)
- BTBD10: (potential, p 5.43e-4)
- BTBD2: (validated, p 7.48e-5)
- BTBD3: (potential, p 6.94e-5)
- BTF3: (validated, p 5.43e-6)
- BTF3L4: (validated, p 1.28e-7)
- BTG3: (potential, p 3.59e-6)
- BUB1: (validated, p 2.73e-5)
- BUB1B: (validated, p 6.64e-6)
- BUB3: (potential, p 2.19e-5)
- BUD23: (potential, p 2.43e-5)
- BUD31: (validated, p 1.00e-3)
- BYSL: (validated, p 6.91e-4)
- BZW2: (validated, p 3.48e-7)
- C10orf88: (potential, p 7.92e-4)
- C11orf98: (potential, p 3.63e-4)
- C12orf43: (potential, p 1.80e-4)
- C12orf76: (potential, p 8.30e-4)
- C14orf119: (validated, p 6.14e-7)
- C17orf75: (potential, p 1.70e-5)
- C19orf47: (potential, p 4.27e-5)
- C19orf53: (potential, p 1.66e-4)
- C1D: (potential, p 2.57e-4)
- C1GALT1: (potential, p 6.23e-6)
- C1orf122: (potential, p 1.61e-5)
- C1orf159: (potential, p 1.59e-7)
- C1orf174: (validated, p 1.42e-5)
- C1orf216: (potential, p 3.78e-4)
- C1orf52: (potential, p 1.94e-5)
- C20orf96: (potential, p 8.85e-6)
- C2orf68: (potential, p 1.03e-5)
- C3orf38: (potential, p 2.30e-6)
- C4orf46: (potential, p 2.51e-5)
- C5orf58: (potential, p 1.08e-5)
- C5orf63: (potential, p 7.93e-4)
- C6orf120: (potential, p 9.20e-5)
- C8orf33: (potential, p 4.61e-5)
- C9orf40: (validated, p 1.41e-4)
- C9orf85 (chromosome 9 open reading frame 85): (potential, p 1.75e-5)
- CA9: (validated, p 5.71e-6)
- CABYR: (potential, p 4.26e-4)
- CACUL1 (CDK2 associated cullin domain 1): (potential, p 3.70e-5)
- CACYBP: (potential, p 7.85e-6)
- CAD (carbamoyl-phosphate synthetase 2, aspartate transcarbamylase, and dihydroorotase): (validated, p 1.51e-11)
- CALM1: (potential, p 2.01e-4)
- CALM2: (potential, p 7.72e-7)
- CALU: (validated, p 4.21e-4)
- CAMK2N1: (validated, p 1.19e-4)
- CAMKK2: (potential, p 6.19e-4)
- CAMSAP2: (potential, p 3.22e-4)
- CAMTA1: (potential, p 3.92e-4)
- CAND1: (potential, p 1.45e-4)
- CANT1: (validated, p 2.57e-4)
- CAP1: (potential, p 1.51e-7)
- CAPG: (potential, p 4.65e-5)
- CAPN10: (potential, p 4.39e-5)
- CAPNS1: (potential, p 6.79e-5)
- CAPZA1: (potential, p 8.71e-6)
- CAPZA2: (potential, p 5.72e-5)
- CAPZB: (validated, p 4.39e-5)
- CARD10: (potential, p 1.32e-4)
- CARS2: (potential, p 4.13e-5)
- CASP10: (potential, p 2.75e-4)
- CASP2: (potential, p 1.14e-4)
- CASP3: (potential, p 4.54e-4)
- CASP7: (potential, p 8.33e-4)
- CASZ1: (potential, p 1.47e-5)
- CBFB: (potential, p 1.63e-4)
- CBX1: (validated, p 1.61e-5)
- CBX2: (validated, p 9.98e-13)
- CBX3: (validated, p 2.41e-9)
- CBX8: (potential, p 2.13e-8)
- CC2D1B: (potential, p 5.78e-7)
- CCAR1: (potential, p 3.87e-6)
- CCDC112: (potential, p 1.76e-5)
- CCDC124: (potential, p 3.84e-6)
- CCDC127: (potential, p 3.62e-4)
- CCDC134: (potential, p 2.97e-6)
- CCDC137: (validated, p 1.90e-9)
- CCDC138: (potential, p 1.25e-4)
- CCDC142: (potential, p 8.88e-6)
- CCDC149: (potential, p 1.45e-6)
- CCDC167: (validated, p 3.31e-6)
- CCDC22: (potential, p 1.20e-5)
- CCDC24: (potential, p 9.03e-4)
- CCDC34: (validated, p 2.31e-8)
- CCDC43: (potential, p 2.82e-4)
- CCDC47: (validated, p 7.81e-4)
- CCDC50: (potential, p 7.18e-8)
- CCDC59: (validated, p 8.99e-4)
- CCDC6: (potential, p 9.10e-4)
- CCDC77: (potential, p 1.46e-7)
- CCDC86: (validated, p 1.44e-6)
- CCDC88A: (validated, p 1.60e-5)
- CCDC91: (potential, p 3.59e-5)
- CCDC93: (potential, p 8.35e-6)
- CCDC97: (potential, p 3.85e-5)
- CCL20: (potential, p 5.48e-4)
- CCNA2: (validated, p 1.55e-5)
- CCNB1 (cyclin B1): (validated, p 1.01e-8)
- CCNB2 (cyclin B2): (validated, p 7.26e-5)
- CCNE1: (validated, p 1.34e-4)
- CCNE2: (validated, p 4.07e-4)
- CCNF: (validated, p 9.57e-7)
- CCNK: (potential, p 3.52e-4)
- CCNL1: (potential, p 4.93e-5)
- CCNQ: (potential, p 8.47e-6)
- CCNY: (potential, p 1.94e-5)
- CCSAP: (potential, p 6.33e-4)
- CCT2: (validated, p 4.42e-10)
- CCT3: (validated, p 6.64e-7)
- CCT4: (validated, p 9.30e-13)
- CCT5: (validated, p 2.22e-10)
- CCT6A: (validated, p 1.55e-5)
- CCT7: (validated, p 4.95e-8)
- CCT8: (validated, p 3.02e-7)
- CCZ1B: (potential, p 2.23e-5)
- CD151: (potential, p 2.34e-4)
- CD164: (potential, p 7.57e-4)
- CD24: (potential, p 8.15e-5)
- CD2BP2: (potential, p 3.22e-5)
- CD320: (validated, p 1.47e-4)
- CD47: (potential, p 1.03e-5)
- CD58: (potential, p 8.97e-7)
- CD63 (CD63 molecule): (potential, p 6.81e-6)
- CDAN1 (codanin 1): (potential, p 2.11e-4)
- CDC123: (validated, p 1.24e-6)
- CDC16: (potential, p 4.48e-4)
- CDC20: (validated, p 1.66e-8)
- CDC23 (cell division cycle 23): (potential, p 6.99e-4)
- CDC25A: (validated, p 4.35e-7)
- CDC25B: (validated, p 1.42e-4)
- CDC25C: (validated, p 2.26e-7)
- CDC27: (potential, p 1.02e-4)
- CDC34: (potential, p 1.33e-4)
- CDC40: (potential, p 5.63e-4)
- CDC42: (validated, p 1.23e-5)
- CDC42EP2: (validated, p 3.27e-5)
- CDC45: (validated, p 2.90e-7)
- CDC6: (validated, p 4.45e-6)
- CDC7: (potential, p 3.09e-6)
- CDCA3: (validated, p 2.09e-6)
- CDCA4: (validated, p 6.72e-4)
- CDCA5: (validated, p 5.12e-6)
- CDCA7L: (potential, p 6.12e-5)
- CDCA8: (validated, p 4.71e-11)
- CDK1: (validated, p 2.85e-7)
- CDK11A: (potential, p 8.73e-5)
- CDK11B: (potential, p 4.39e-5)
- CDK16: (potential, p 4.41e-6)
- CDK19: (potential, p 1.49e-4)
- CDK2: (validated, p 6.18e-5)
- CDK2AP2: (potential, p 2.45e-4)
- CDK4: (validated, p 3.43e-6)
- CDK5: (potential, p 7.49e-5)
- CDK5RAP1: (potential, p 1.97e-4)
- CDK7: (potential, p 2.61e-5)
- CDKN2A (cyclin dependent kinase inhibitor 2A): (validated, p 2.16e-5)
- CDKN2B: (potential, p 1.57e-4)
- CDKN2C: (potential, p 3.70e-5)
- CDKN2D: (potential, p 5.48e-4)
- CDKN3: (validated, p 7.73e-4)
- CDT1: (validated, p 7.13e-7)
- CDV3: (potential, p 2.08e-4)
- CDYL: (potential, p 9.59e-4)
- CEACAM5: (potential, p 2.31e-4)
- CEBPZ: (validated, p 9.55e-4)
- CEBPZOS: (potential, p 1.67e-7)
- CELF1 (CUGBP Elav-like family member 1): (potential, p 5.16e-4)
- CENPA: (validated, p 1.96e-10)
- CENPB: (validated, p 5.19e-4)
- CENPF: (validated, p 3.46e-5)
- CENPH: (validated, p 4.44e-5)
- CENPI: (validated, p 8.43e-6)
- CENPK: (validated, p 3.07e-4)
- CENPL: (validated, p 2.55e-5)
- CENPM: (validated, p 3.48e-6)
- CENPN: (validated, p 6.23e-4)
- CENPO: (potential, p 2.25e-6)
- CENPP: (potential, p 4.27e-5)
- CENPQ: (validated, p 1.21e-5)
- CENPS: (potential, p 9.62e-4)
- CENPW: (validated, p 7.27e-7)
- CEP104: (potential, p 6.34e-4)
- CEP131: (potential, p 1.02e-5)
- CEP15: (potential, p 6.70e-5)
- CEP164: (potential, p 2.70e-4)
- CEP170B: (potential, p 2.86e-4)
- CEP250: (potential, p 1.12e-6)
- CEP41: (potential, p 1.32e-4)
- CEP43: (potential, p 6.62e-4)
- CEP44: (potential, p 2.16e-4)
- CEP55 (centrosomal protein 55): (validated, p 7.31e-9)
- CEP63: (potential, p 3.84e-4)
- CEP78: (potential, p 1.00e-4)
- CEP85: (validated, p 8.50e-9)
- CERS6: (potential, p 3.34e-5)
- CFAP20DC: (potential, p 8.20e-4)
- CFAP298: (potential, p 3.95e-4)
- CFL1: (potential, p 4.83e-7)
- CGREF1: (potential, p 8.09e-4)
- CGRRF1: (potential, p 1.47e-4)
- CHAC2: (potential, p 1.81e-6)
- CHAF1B: (validated, p 1.56e-5)
- CHCHD1: (potential, p 2.19e-5)
- CHCHD2: (validated, p 1.68e-4)
- CHCHD3: (validated, p 5.36e-4)
- CHCHD6: (potential, p 6.92e-4)
- CHD1L: (potential, p 3.65e-5)
- CHD7: (potential, p 3.47e-4)
- CHD8: (potential, p 3.74e-4)
- CHEK1: (validated, p 7.24e-8)
- CHEK2: (potential, p 7.64e-4)
- CHFR: (potential, p 3.37e-4)
- CHGA: (potential, p 1.71e-4)
- CHKA (choline kinase alpha): (potential, p 6.58e-5)
- CHLSN: (validated, p 5.40e-4)
- CHML: (potential, p 4.65e-5)
- CHMP1A: (potential, p 6.51e-4)
- CHMP3: (potential, p 2.82e-6)
- CHMP4A (charged multivesicular body protein 4A): (potential, p 1.51e-6)
- CHMP4B: (potential, p 2.34e-4)
- CHORDC1: (potential, p 3.81e-8)
- CHPF2: (potential, p 6.63e-4)
- CHRAC1: (validated, p 9.86e-6)
- CHST1: (potential, p 1.62e-4)
- CHST11: (potential, p 9.98e-4)
- CHTF18: (potential, p 8.51e-4)
- CHTOP: (potential, p 2.10e-6)
- CIAO1: (potential, p 2.00e-6)
- CIAO3: (potential, p 4.67e-4)
- CIAPIN1: (potential, p 2.96e-6)
- CIRSR: (potential, p 1.34e-4)
- CISD3: (validated, p 4.97e-4)
- CIZ1: (potential, p 3.98e-4)
- CKAP2: (validated, p 6.25e-5)
- CKAP2L: (validated, p 9.06e-5)
- CKAP4: (validated, p 4.70e-4)
- CKAP5: (potential, p 6.48e-7)
- CKLF: (validated, p 1.06e-9)
- CKS1B: (potential, p 3.42e-6)
- CKS2: (validated, p 3.86e-6)
- CLCN2: (potential, p 4.21e-4)
- CLCN6: (potential, p 3.11e-5)
- CLDND2: (potential, p 3.05e-4)
- CLIC1: (validated, p 2.45e-5)
- CLPTM1L: (validated, p 7.77e-5)
- CLTA: (validated, p 2.99e-6)
- CLTC: (potential, p 6.05e-5)
- CMSS1: (potential, p 2.06e-6)
- CMTM7: (validated, p 1.51e-4)
- CNOT10: (validated, p 2.65e-6)
- CNOT11 (CCR4-NOT transcription complex subunit 11): (potential, p 1.08e-6)
- CNOT2: (potential, p 3.72e-4)
- CNOT3: (potential, p 9.45e-5)
- CNOT4: (potential, p 1.70e-4)
- CNOT6: (potential, p 8.36e-7)
- CNOT7: (potential, p 1.85e-4)
- CNOT9: (potential, p 7.78e-7)
- CNP: (potential, p 2.88e-4)
- CNPPD1: (potential, p 6.13e-4)
- CNPY2: (validated, p 4.32e-5)
- CNPY4: (potential, p 4.43e-4)
- COA1: (potential, p 2.49e-5)
- COA4: (potential, p 4.37e-4)
- COA7: (potential, p 1.13e-5)
- COA8: (potential, p 3.25e-9)
- COASY: (validated, p 5.21e-4)
- COG1: (potential, p 5.96e-5)
- COG4: (potential, p 8.14e-7)
- COG5: (potential, p 4.47e-4)
- COIL: (potential, p 4.17e-4)
- COMMD1: (potential, p 7.84e-4)
- COMMD2: (potential, p 1.85e-4)
- COMMD3 (COMM domain containing 3): (potential, p 7.06e-8)
- COMMD5: (potential, p 3.85e-4)
- COMMD7: (potential, p 1.44e-4)
- COMMD8: (potential, p 3.43e-5)
- COMMD9: (potential, p 1.97e-5)
- COPA: (potential, p 7.07e-7)
- COPB1: (potential, p 9.78e-6)
- COPB2: (potential, p 5.56e-5)
- COPG1: (potential, p 1.20e-6)
- COPRS: (potential, p 6.68e-5)
- COPS4: (potential, p 2.74e-4)
- COPS5: (potential, p 7.64e-4)
- COPS6: (validated, p 5.70e-5)
- COPS7B: (potential, p 2.76e-5)
- COPS8: (validated, p 5.56e-5)
- COPS9: (potential, p 5.94e-5)
- COPZ1: (validated, p 2.04e-7)
- CORO1C: (validated, p 3.50e-6)
- COX7A2L: (validated, p 4.91e-5)
- CPSF2 (cleavage and polyadenylation specific factor 2): (potential, p 2.03e-4)
- CPSF3: (validated, p 8.98e-7)
- CPSF4: (validated, p 4.52e-5)
- CPSF6: (potential, p 1.19e-8)
- CREB3 (cAMP responsive element binding protein 3): (potential, p 5.80e-4)
- CRIPT: (validated, p 1.47e-5)
- CRNKL1: (potential, p 5.03e-5)
- CROCC: (potential, p 5.47e-4)
- CSAG1: (potential, p 5.23e-4)
- CSE1L: (validated, p 2.93e-6)
- CSF1: (potential, p 2.14e-5)
- CSNK1D: (validated, p 1.10e-5)
- CSNK1E: (potential, p 1.42e-7)
- CSNK2A1: (validated, p 7.59e-6)
- CSNK2A2: (potential, p 3.10e-5)
- CSTB: (potential, p 2.88e-6)
- CSTF2: (validated, p 4.03e-6)
- CSTPP1: (potential, p 6.59e-4)
- CT45A5: (potential, p 5.42e-5)
- CTAG2: (potential, p 1.50e-4)
- CTDP1: (potential, p 5.72e-4)
- CTHRC1: (potential, p 4.75e-4)
- CTNNB1: (potential, p 6.51e-4)
- CTNNBIP1: (validated, p 3.04e-4)
- CTPS2: (potential, p 1.62e-5)
- CTSA: (potential, p 1.96e-6)
- CTSC (cathepsin C): (potential, p 6.04e-5)
- CTSV: (potential, p 5.59e-4)
- CTTN: (potential, p 8.33e-4)
- CTU2: (validated, p 2.65e-5)
- CUEDC1: (validated, p 4.65e-4)
- CUEDC2: (potential, p 5.31e-5)
- CUL2: (potential, p 1.08e-5)
- CWC27: (validated, p 2.60e-4)
- CXCL1: (potential, p 4.46e-4)
- CXCL5: (potential, p 1.48e-4)
- CXCL8: (potential, p 1.31e-5)
- CXorf38: (potential, p 2.66e-4)
- CXXC1: (potential, p 8.04e-6)
- CYB561D1: (potential, p 3.66e-4)
- CYB561D2: (potential, p 1.50e-4)
- CYB5B: (potential, p 7.11e-5)
- CYB5R3: (potential, p 2.90e-7)
- CYB5R5 (cytochrome b5 reductase 5 (putative)): (potential, p 8.88e-8)
- CYBC1: (potential, p 1.01e-4)
- CYP19A1 (cytochrome P450 family 19 subfamily A member 1): (potential, p 2.91e-6)
- CYP26B1: (potential, p 4.86e-6)
- CYREN: (potential, p 4.21e-6)
- CYRIB: (potential, p 2.63e-7)
- CYSTM1: (potential, p 2.88e-4)
- CYTH2: (potential, p 3.64e-4)
- DAB2: (potential, p 3.80e-7)
- DAD1: (validated, p 2.49e-4)
- DAGLB: (potential, p 1.22e-4)
- DAP: (potential, p 1.63e-6)
- DAP3 (death associated protein 3): (potential, p 9.22e-5)
- DAZAP1: (potential, p 1.46e-5)
- DBNL: (potential, p 7.01e-4)
- DCAF13: (validated, p 3.14e-8)
- DCAF16: (potential, p 4.15e-4)
- DCAF4: (potential, p 1.11e-4)
- DCK: (potential, p 1.29e-6)
- DCLRE1A: (potential, p 4.95e-4)
- DCLRE1B: (validated, p 1.47e-4)
- DCLRE1C: (potential, p 9.11e-4)
- DCP1A (decapping mRNA 1A): (potential, p 4.84e-4)
- DCTD (dCMP deaminase): (potential, p 5.44e-4)
- DCTN2: (validated, p 4.78e-7)
- DCTN6: (potential, p 7.45e-4)
- DCTPP1 (dCTP pyrophosphatase 1): (validated, p 2.88e-5)
- DCUN1D5: (potential, p 3.30e-4)
- DDAH2: (potential, p 5.27e-8)
- DDIAS (DNA damage induced apoptosis suppressor): (potential, p 3.69e-5)
- DDIT3: (potential, p 7.09e-4)
- DDOST: (validated, p 2.90e-5)
- DDX1: (validated, p 1.65e-6)
- DDX11 (DEAD/H-box helicase 11): (validated, p 1.28e-5)
- DDX18: (potential, p 2.78e-4)
- DDX19A: (validated, p 2.30e-6)
- DDX23: (potential, p 9.57e-6)
- DDX27: (validated, p 7.92e-8)
- DDX39A (DExD-box helicase 39A): (potential, p 4.68e-4)
- DDX47 (DEAD-box helicase 47): (potential, p 3.57e-7)
- DDX49: (potential, p 6.28e-6)
- DDX50: (potential, p 5.36e-4)
- DDX51 (DEAD-box helicase 51): (potential, p 1.84e-4)
- DDX52: (potential, p 8.27e-5)
- DDX54: (validated, p 4.37e-4)
- DDX55: (potential, p 3.85e-12)
- DDX6: (potential, p 3.46e-4)
- DEAF1: (potential, p 5.71e-6)
- DEGS1 (delta 4-desaturase, sphingolipid 1): (potential, p 2.75e-5)
- DENND4B (DENN domain containing 4B): (potential, p 1.52e-4)
- DENND5A: (potential, p 2.14e-5)
- DENND6B: (potential, p 6.81e-5)
- DENR: (validated, p 3.89e-8)
- DEPDC1: (validated, p 1.66e-6)
- DEPDC1B: (validated, p 8.35e-5)
- DFFA: (validated, p 4.76e-5)
- DGUOK: (validated, p 1.90e-4)
- DHRS13: (validated, p 9.20e-5)
- DHX30: (validated, p 1.03e-4)
- DHX34: (potential, p 3.87e-6)
- DHX37: (validated, p 2.40e-8)
- DHX40: (potential, p 9.64e-5)
- DHX57: (validated, p 1.22e-4)
- DHX8: (potential, p 9.78e-4)
- DIABLO (diablo IAP-binding mitochondrial protein): (validated, p 1.31e-4)
- DIMT1: (potential, p 2.47e-4)
- DKC1 (dyskerin pseudouridine synthase 1): (validated, p 1.99e-6)
- DLAT: (potential, p 3.42e-5)
- DLG5: (potential, p 1.91e-5)
- DLGAP4: (potential, p 7.42e-7)
- DLGAP5: (validated, p 5.64e-6)
- DMAC2: (potential, p 3.02e-4)
- DMAP1: (potential, p 3.40e-5)
- DMWD: (potential, p 9.44e-5)
- DNA2: (potential, p 7.11e-5)
- DNAAF10: (potential, p 1.12e-4)
- DNAAF4: (potential, p 1.45e-4)
- DNAH14: (potential, p 3.92e-4)
- DNAJB12: (potential, p 6.82e-4)
- DNAJB2: (potential, p 2.35e-5)
- DNAJB6: (potential, p 1.92e-4)
- DNAJC1: (potential, p 2.51e-5)
- DNAJC11: (validated, p 1.91e-4)
- DNAJC2: (validated, p 4.66e-5)
- DNAJC21: (potential, p 1.96e-5)
- DNAJC24: (potential, p 3.99e-4)
- DNAJC5: (potential, p 9.79e-5)
- DNAJC6: (potential, p 5.02e-4)
- DNAJC7 (DnaJ heat shock protein family (Hsp40) member C7): (validated, p 3.60e-4)
- DNAJC8: (validated, p 3.18e-4)
- DNAJC9: (validated, p 6.90e-4)
- DNAL1: (potential, p 2.72e-4)
- DNER: (potential, p 3.42e-4)
- DNM1: (potential, p 3.31e-5)
- DNM1L: (potential, p 1.42e-4)
- DNMT1: (potential, p 5.33e-4)
- DNMT3A (DNA methyltransferase 3 alpha): (validated, p 4.36e-6)
- DNPEP: (potential, p 2.84e-4)
- DNTTIP1: (validated, p 8.76e-6)
- DNTTIP2: (potential, p 1.76e-7)
- DOCK7 (dedicator of cytokinesis 7): (potential, p 9.07e-5)
- DONSON: (potential, p 2.38e-4)
- DOT1L: (potential, p 7.82e-4)
- DPAGT1: (potential, p 2.69e-4)
- DPF2: (potential, p 8.11e-5)
- DPH2: (validated, p 4.44e-10)
- DPH7 (diphthamide biosynthesis 7): (potential, p 2.15e-4)
- DPM1: (validated, p 5.68e-7)
- DPM2: (potential, p 1.28e-4)
- DPP3 (dipeptidyl peptidase 3): (potential, p 4.40e-4)
- DPY19L1: (potential, p 2.40e-4)
- DPY30: (validated, p 1.31e-5)
- DR1: (potential, p 4.52e-9)
- DRAM2: (potential, p 2.86e-6)
- DRAP1: (potential, p 6.42e-5)
- DRC10: (potential, p 6.76e-6)
- DRG1: (validated, p 3.41e-5)
- DSCC1: (validated, p 4.63e-6)
- DSEL: (potential, p 6.21e-4)
- DSN1: (validated, p 2.95e-4)
- DTL: (validated, p 1.88e-4)
- DTNB (dystrobrevin beta): (potential, p 6.23e-4)
- DTNBP1: (potential, p 4.12e-4)
- DTX2: (potential, p 4.02e-4)
- DTYMK: (validated, p 7.02e-7)
- DUSP11: (potential, p 4.43e-8)
- DUSP12: (potential, p 2.83e-6)
- DUSP23: (potential, p 1.66e-5)
- DVL2: (potential, p 9.64e-6)
- DXO: (potential, p 4.90e-4)
- DYNC1LI1: (validated, p 1.41e-7)
- DYNC2I2: (potential, p 4.97e-4)
- DYNC2LI1: (potential, p 2.86e-4)
- DYNLL1 (dynein light chain LC8-type 1): (potential, p 9.70e-8)
- DYNLT1: (potential, p 5.04e-7)
- DYRK4: (potential, p 3.43e-4)
- E2F1: (validated, p 1.27e-4)
- E2F4: (potential, p 3.17e-5)
- E2F5: (validated, p 1.43e-5)
- E2F6: (validated, p 3.12e-5)
- E2F8 (E2F transcription factor 8): (validated, p 9.89e-6)
- EAF2: (potential, p 3.43e-4)
- EBNA1BP2: (potential, p 1.42e-8)
- ECHDC1 (ethylmalonyl-CoA decarboxylase 1): (potential, p 1.20e-4)
- ECT2: (validated, p 2.93e-6)
- EDC3: (validated, p 2.27e-6)
- EDEM2: (potential, p 6.73e-5)
- EED: (potential, p 8.16e-6)
- EEF1A1: (potential, p 1.24e-6)
- EEF1AKMT4: (potential, p 1.47e-4)
- EEF1B2: (validated, p 1.11e-4)
- EEF1E1: (validated, p 5.97e-7)
- EEIG2: (potential, p 4.53e-4)
- EFCAB7: (potential, p 3.66e-4)
- EFL1: (potential, p 6.23e-4)
- EFNA3: (validated, p 2.89e-6)
- EFNA4: (potential, p 2.20e-5)
- EFTUD2 (elongation factor Tu GTP binding domain containing 2): (validated, p 3.43e-5)
- EGLN3: (validated, p 1.32e-5)
- EHBP1L1: (potential, p 2.92e-5)
- EHD1: (potential, p 3.82e-8)
- EID2: (potential, p 1.86e-5)
- EIF1AD: (potential, p 5.13e-4)
- EIF1B: (validated, p 5.16e-6)
- EIF2B1: (validated, p 6.22e-9)
- EIF2B2: (potential, p 1.53e-4)
- EIF2B3: (potential, p 2.16e-5)
- EIF2B4: (validated, p 1.61e-5)
- EIF2B5: (validated, p 1.30e-6)
- EIF2S1: (potential, p 3.05e-7)
- EIF2S2 (eukaryotic translation initiation factor 2 subunit beta): (validated, p 2.58e-7)

Gene class: Unfavorable prognostic genes in Liver Hepatocellular Carcinoma (TCGA)
